VCP-NSFL1C complex (GO:1990730)
Homo sapiens, miEAA, GO Annotations indirect mature

microRNAs (44):
hsa-miR-100-5p, hsa-miR-1296-5p, hsa-miR-1301-3p, hsa-miR-130b-5p, hsa-miR-142-3p, hsa-miR-146b-5p, hsa-miR-18a-5p, hsa-miR-18b-5p, hsa-miR-196a-5p, hsa-miR-222-3p, hsa-miR-26b-5p, hsa-miR-296-3p, hsa-miR-3125, hsa-miR-3185, hsa-miR-320a-3p, hsa-miR-361-3p, hsa-miR-361-5p, hsa-miR-3667-3p, hsa-miR-3679-3p, hsa-miR-375-3p, hsa-miR-383-5p, hsa-miR-3916, hsa-miR-3925-3p, hsa-miR-4433a-3p, hsa-miR-452-3p,
hsa-miR-4643, hsa-miR-4650-5p, hsa-miR-466, hsa-miR-4667-3p, hsa-miR-4691-5p, hsa-miR-4735-3p, hsa-miR-4768-3p, hsa-miR-4772-5p, hsa-miR-4789-3p, hsa-miR-484, hsa-miR-6734-3p, hsa-miR-6749-3p, hsa-miR-6792-3p, hsa-miR-6795-3p, hsa-miR-6826-3p, hsa-miR-6859-5p, hsa-miR-6887-3p, hsa-miR-92a-3p, hsa-miR-935
